VMRCLCD
Homo sapiens, Harmonizome dataset CCLE Cell Line Gene CNV Profiles

cell line derived from lung (Cancer Cell Line Encyclopedia)

Set type: cell line
Association: gene-cell line associations by copy number variation of gene across cell lines
Measurement: copy number variation by microarray

High copy number (1117):
KIDINS220 GPR63 FAHD2A KCNF1 TRIM43B MBOAT2 MANEA MIR2113 POU3F2 NDUFAF4 POPDC1-AS1 POPDC3 FBXL4 GPAT2 PRDM13 FAXC COQ3 TRIM43 KCNIP3 LOC400940 FHL5 PNISR POPDC1 MMS22L KLHL32
ID2 LIN28B USP45 LIN28B-AS1 UFL1 FAHD2CP TSTD3P MCHR2-AS1 FUT9 SIM1 HACE1 GRIK2 PREP CCNC PRDM1 RTN4IP1 CRYBG1 ATG5 SNX3 SCML4 NR2E1 OR2V1 MCHR2 ASCC3 KIAA0408
MTCL3 THEMIS FABP7 SMPDL3A CLVS2 SCN8A FIGNL2 ANKRD33 TAMALIN ATG101 ACVR1B NR4A1 ACVRL1 KRT80 LINC02874 TSG1 LINC00592 TMPRSS12 ATF1 DIP2B MTRES1 PDSS2 SOBP QRSL1 CENPW
OSTM1 SEC63 L3MBTL3 LINC01013 RSPO3 TMEM244 RNF146 ECHDC1 SMLR1 AKAP7 ARG1 CCN2 CTAGE9 MED23 OR2A4 ENPP3 EPB41L2 C6orf58 RNF217-AS1 HDDC2 TRDN HEY2 LOC643623 PKIB TRMT11
HINT3 MUCL1 OR6C75 OR6C3 KRT73 KRT2 GLYCAM1 DCD LACRT KRT7 OR6C1 KRT81 LETMD1 HIGD1C SLC11A2 KRT86 TMT1A BEND3 LOC100422737 TPD52L1 TAAR5 CNR1 STX7 TAAR6 TAAR8
TAAR9 CELA1 GALNT6 ARHGAP18 ENPP1 SAMD3 TMEM200A PTPRK SMIM10L2A ZNF449 ZNF75D CT55 SMIM10L2B SMIM10 RTL8B RTL8A RTL8C LAMA2 ETDB PABIR3 MOSPD1 RNF217 IGFBP6 LINC01590 C6orf163
SMIM8 TNS2 OR6C70 OR6C68 OR6C76 OR6C2 OR6C65 KRT18 KRT8 KRT75 KRT82 SRSF12 PNRC1 PM20D2 GABRR1 UBE2J1 RRAGD KRT79 KRT78 KRT3 KRT1 KRT74 KRT72 KRT76 KRT71
KRT4 KRT77 PPP1R1A PDE1B HNRNPA1 NFE2 LINC02381 CBX5 MIR3198-2 SMUG1 GTSF1 SLC4A8 DAZAP2 BIN2 CSRNP2 POU6F1 SMAGP TFCP2 SYCE1 SPRNP1 NCKAP1L OR10A7 OR6C74 OR6C6 NEUROD4
OR9K2 TESPA1 TEKT4 LOC442028 FAM95A ANKRD20A8P MAL ZNF514 ZNF2 MRPS5 PROM2 ANKRD6 LOC283335 SOAT2 GJB7 OR10P1 TMT1B OR6C4 OR2AP1 KRT84 KRT6A KRT5 KRT6B RNGTT EIF4B
SCART1 CALCOCO1 ATP5MC2 HOXC9 HOXC8 HOXC6 MIR196A2 LOC100240735 HOXC13-AS HOTAIR LOC100240734 HOXC11 HOXC10 HOXC13 HOXC12 MIR148B GPR84 GABRR2 MIR615 FLJ12825 HOXC5 HOXC4 CYP2E1 SARNP CD63
GDF11 RDH5 MMP19 ORMDL2 DNAJC14 TMEM198B MYG1 PFDN5 ESPL1 SLC61A1 SLC39A5 KRT83 ZNF740 CNPY2 CSAD SHMT2 COXFA4L2 R3HDM2 STAC3 KRT6C KCNJ3 LOC100652999 ATF7 NBAS SLC25A18
COPZ1 ZNF385A AAAS SP7 RARG PA2G4 ZC3H10 RPL41 SMARCC2 RPS26 ESYT1 MYL6 MYL6B RAB5B IKZF4 PMEL CDK2 SUOX DGKA PYM1 ITGB7 COQ10A CS IL23A PAN2
APOF STAT2 TIMELESS MIP SPRYD4 GLS2 TRIM36 SKAP1 MIR1228 LRP1 NXPH4 RBMS2 CTXN2 SLC12A1 ATP5F1B BAZ2A SNORD59B SNORD59A COPS2 NDUFAF4P1 MIR4716 DUT SECISBP2L NPFF ITGA5
LINC01249 TRIM52 ITGA7 BLOC1S1 BLOC1S1-RDH5 NABP2 FBN1 MIR4638 TRIM41 SNORD96A SNORD95 RACK1 ANKRD52 LRIG3 MOXD1 RDH16 SDR9C7 SLC24A5 MYEF2 MINDY2 HSP90AB4P NACA PTGES3 HSD17B6 SLTM
EID1 CEP152 SHC4 ZNF280D LINC01432 POU6F2 SLC16A7 DDX1 FAM81A TARBP2 AMHR2 PCBP2 PRR13 MAP3K12 SP1 LOC153910 HIVEP2 RNF41 GCNT3 GTF2A2 GALK2 BNIP2 ALDH1A2 PRIM1 AQP9
NAPB GZF1 NXT1 RNF111 LINC00656 LOC145783 MIR2116 LDHAL6B SPRYD3 NMBR MIR1272 RBPMS2 PIF1 PLEKHO2 KRT85 VTA1 ADGRG6 TAFA2 TEX9 MNS1 GFPT2 FKBP1A SDCBP2-AS1 FKBP1A-SDCBP2 SDCBP2
SNPH C20orf202 NSFL1C TMEM74B LINC01277 SIRPB2 FAM110A PSMF1 ANGPT4 TRIM7 OR2V2 LINC00847 HEIH MGAT1 ZFP62 OR2Y1 LINC01115 TMEM18 THBD SSTR4 ALKAL2 ACP1 CCNB2 LOC100506274 FAM110C
GRASLND CMPK2 RSAD2 RNF144A LINC01304 ADAM10 SH3YL1 FOXB1 ZBTB39 ACKR5 TAC3 MYO1A IGDCC3 CD93 PDCD7 UBAP1L CLPX KBTBD13 SPG21 ANKDD1A CILP SCGB3A1 FLT4 MTFMT RASL12
SLC51B RFX7 C2CD4A MYO1E OAZ2 PCLAF TRIP4 RSL24D1 ZNF609 RSPO4 DTWD1 FGF7 CNOT6 RAD21L1 PXDN C2CD4B GALM SRSF7 TRMT61B FAM227B LOC284788 FOXA2 LINC00261 IGDCC4 LINC00299
PARP16 ALLC MYT1L-AS1 CIMIP5 SLC66A3 FLJ33534 POLR2M TCF12 SNORD16 RPL4 SNORD18A SNORD18C SNORD18B RNASEH1-DT RPS7 COLEC11 MIR628 NEDD4 SILC1 RAB11A MGC15885 PIERCE2 LINC00926 HDC SLC27A2
LIPC EHD3 XDH MIR190A LINC00487 MYZAP GCOM1 ESCO1 MIR4429 TPO MYADML RNASEH1 ADI1 TRAPPC12 VPS13C CDC42EP3 MIR4511 DNAAF4 NKAIN2 MIR1266 GNB5 BCL2L10 NEMP1 LOC145837 MIR629
TLE3 PPP1CB LINC00593 LACTB RPS27L SPDYA CAPN13 NLRC4 YIPF4 SLC30A6 AP4E1 DCAF13P3 SNAPC5 SCARNA14 DIS3L TIPIN PIGB DPY30 MYT1L MIR4311 BTNL8 ATP8B4 MIR4765 MIR320C1 BTNL9
NT5C1B RDH14 NT5C1B-RDH14 SOX11 FOSL2 CCPG1 RPLP1 KIF23 MAP2K1 EWSAT1 CGNL1 INTS14 TLN2 APH1B CA12 SNRPD1 TTC28 LOC100505716 MSGN1 PPIB SNX22 GREB1L CAPN14 SNX1 LOC100288911
GALNT14 KCNS3 LOC100271832 TSLIG3A DNMT3A USP3-AS1 FBXL22 DNAAF4-CCPG1 SLC24A1 DENND4A SPAST LOC729950 ANP32A-IT1 MIR4312 CORO2B ICE2 MYO5C LYSMD2 LEO1 TMOD2 PCARE TMOD3 MAPK6 PLB1 RAB8B
PYGO1 TPM1 PRTG DPP8 C15orf61 IQCH-AS1 IQCH FEM1B RAB27A PAQR5 ITGA11 TTC27 SMAD6 LCTL ZWILCH ABHD3 GABPB1-IT1 MIR4712 GABPB1-AS1 GABPB1 SCG3 DMXL2 MIR4263 SPESP1 BABAM2-AS1
MEGF11 GLDN MIR1301 LOC645949 OSR1 MIR4757 CCDC121 CIAO2A HSD17B4 SRD5A2 GEN1 GPATCH11 RAD51AP2 SMC6 FEZ2 HEATR5B STRN VSNL1 VIT CSNK1G1 DTWD2 MIR4713 TIPE3 CYP19A1 RASGRP3
HCN4 DAPK2 AAGAB FAM170A ONECUT1 ANP32A CLIP4 BID SMAD3 HEXA-AS1 BCL2L13 USP3 TOGARAM2 RBKS MRPL33 CEBPZ SULT6B1 CEBPZOS SLC35F6 CENPA EIF2AK2 E2F6 EIF2B4 GTF3C2-AS1 POMC
TNFAIP8 WDR72 CALML4 DTNB MIR1-2 MIR133A1 USP8 GLCE ATP6V1E1 SUPT7L NEO1 PRR16 GPN1 SPATA31H1 SRFBP1 ARPP19 ZNF512 FTMT NTSR2 LINC00486 GREB1 MIR4262 MYO5A PRKD3 NDUFAF7
QPCT SKOR1 TMEM202 CLN6 MIR3198-1 CIB4 CIMIP2C KCNK3 ATOSA PRR30 PREB ABHD1 CGREF1 TCF23 HRH4 DMXL1 SPPL2A TRPM7 SLC4A1AP HEXA OST4 AGBL5 TMEM214 MAPRE3 LINC00954
TRIM54 MPV17 SLC30A3 UCN DNAJC5G TTC32 REC114 NPTN INSYN1 CD276 TBC1D21 BTNL3 MIR630 SLC5A6 CRIM1 GTF3C2 HERC1 ADPGK-AS1 HIGD2B ATRAID ASXL2 ARIH1 USP50 PIAS1 ANXA2
STOML1 OTOF LBH APOB LOXL1-AS1 LOXL1 EMILIN1 KHK MIR3125 LARP6 THAP10 YPEL5 SNORD92 MAP2K5 KIF3C ANKRD36 CELF6 PKM PARP6 IMPACT INHBC ARHGAP9 GOLGA6B SNX17 SENP8
NR2E3 LINC00570 DPYSL5 ERBB3 ROCK2 LAPTM4A CAD CENPO PTRHD1 KRTCAP3 FNDC4 NRBP1 GCKR IFT172 GRAMD2A ADPGK BBS4 BABAM2 LINC00662 STARD7-AS1 KLHL29 ATP23 MYO9A LPIN1 GDF7
LDAH MIB1 LOC100506474 TRIB2 SNORD53 DDIT3 MARS1 MIR320C2 RAB10 HADHA GLI1 INHBE ZNF513 FTH1P3 PPM1G RHOB HACD3 ADCY3 CABYR DNAJC27 EFR3B EIPR1 ASTL DUSP2 ADRA2B
ATAD2B CIAO1 TMEM127 STARD7 SELENOI DRC1 LOC100506844 CUL4B TP53I3 FKBP1B SF3B6 WDCP MFSD2B UBXN2A MYCN MYCNOS MIR558 MBD6 GAREM2 PEX26 TBC1D30 FAM228A NCOA1 TSSK1B DNAJC27-AS1
OSBPL1A PFN4 FAM228B ZNF345 SNRNP200 HADHB ADGRF3 MCTS1 C1GALT1C1 CT47A7 CT47A4 CT47A3 CT47A2 CT47A1 CT47A9 CT47A8 GLUD2 CT47B1 CT47A6 CT47A5 CT47A12 CT47A11 CT47A10 MIR4741 LTBP1
FFAR3 MICAL3 HS1BP3 SNTG2 ITSN2 DCTN2 LRFN3 HCST TYROBP GNS MIR4261 ZNF565 ZNF146 PDIA6 TUBA8 CABLES1 ATP6V1C2 NOL10 TAF1B ZNF790-AS1 ZNF790 ODC1 SNORA80B LRRC49 FLJ41941
CT62 ITPRIPL1 NCAPH LAMP2 RBBP8 LOC728752 MIR648 SEMA6D LCLAT1 CTAGE1 WDR43 REEP5 ARHGAP33 NFKBID NPHS1 APLP1 KIRREL2 ZNF567 SRP19 PROSER3 LIN37 HSPB6 U2AF1L4 PSENEN IGFLR1
CYRIA CLIP3 ALKBH6 SYNE4 SDHAF1 RASSF3 COX7A1 SDC1 ZNF260 GATA6 UPK3B ZNF850 NEURL3 ZNF566 CYS1 KLF11 PRODH2 CPSF3 ITGB1BP1 IAH1 MATN3 KMT2B THAP8 RRM2 DCP2
POLR2I TBCB CAPNS1 PUM2 SLC35D4 RIOK3 HPCAL1 CTDSP2 MIR26A2 LOC644189 ZFP82 KRTDAP ZNF382 DMKN TMEM147 LOC100506469 GAPDHS SBSN ZNF461 GRHL1 ROCK1 UACA ADAM17 RPL5 SNORA66
KIF5A MTF2 UPK1A UPK1A-AS1 ETV2 ZBTB32 COX6B1 WDR62 APC ZNF529 YWHAQ PML AVIL TSFM EEF1AKMT3 METTL1 CYP27B1 KCTD15 FFAR2 HAUS5 RBM42 FMR1 FMR1-AS1 FMR1NB ATP4A
TMED5 CCDC18 DIPK1A PIP4K2C GARRE1 TTC39C ANKRD27 RGS9BP NUDT19 PDCD5 BIRC6 RMC1 LOC100128682 NPC1 ANKRD29 GPCPD1 MARCHF9 LSM14A TSPAN31 CDK4 LAMA3 CHST8 CHGB LRRN4 TRMT6
FERMT1 CRLS1 MCM8 MIR514A1 FAAP24 CEP89 PDCD2L B4GALNT1 ARHGEF25 GPI SLC26A10P DTX3 SHLD1 CEBPG PEPD LOC400684 LINC00904 LINC00635 HHLA2 MYH15 ZNF792 SCN1B GRAMD1A MIR510 OS9
LINC03103 ZNF302 MIR5196 CD22 FFAR1 IFT57 POM121L8P HPN FXYD3 FXYD7 FXYD1 LGI4 HPN-AS1 MAMLD1 FAM187B HAMP USF2 SLC25A1 ZNF507 CLTCL1 SCGB1B2P WTIP SCGB2B2 LOC400685 CEBPA
CEBPA-DT UBA2 SCGB2B3P LOC100134317 MIR506 MIR507 MIR508 MIR509-2 MIR509-1 MIR509-3 TDRD12 SLC7A9 MFAP2 MRPL40 LINC00636 ZNF30 RHPN2 AGAP2 AGAP2-AS1 MIR2114 CD47 FXYD5 C22orf39 UFD1 MIR548I4
MCC LSR MAG TSSK2 ESS2 GSC2 GPATCH1 ASAP2 ARHGAP36 RAP2C STK26 ZNF599 ZNF181 ATP13A2 MIR514B DGCR11 DPY19L3

Low copy number (852):
PCDH20 SLC15A1 MIR3170 MIR519A2 UBAC2 GPR18 RNF113B UBAC2-AS1 MIR1283-2 MIR3169 PLEKHG7 IPO5 MIR516A2 GPR183 ANKRD20A9P TMEM43 STK24 WFDC12 OSER1 WFDC5 KCNS1 OSER1-DT GDAP1L1 FITM2 R3HDML
YWHAB STK4 WFDC11 WFDC10A WFDC9 PI3 SLPI RIMS4 SEMG2 KCNK15 WFDC6 SPINT3 EPPIN-WFDC6 EPPIN UBE2C RBPJL SDC4 TP53TG5 SYS1 WFDC13 WFDC10B WFDC3 DNTTIP1 CCN5 PCIF1
CTSA PLTP TNNC2 MMP9 SNX21 MIR3646 TTPAL LINC01260 SLC35H1 CDH22 OCSTAMP SLC12A5 ZNF334 ZNF663P MKRN7P ELMO2 PKIG SERINC3 NCOA5 SLC2A10 TP53RK CD40 SLC13A3 MATN4 JPH2
WFDC2 PIGT ACOT8 ZSWIM3 BRINP1 DOCK9 SEMG1 EVI5 TOPBP1 TDRD3 CHPT1 STK4-DT PABPC1L NEURL2 SPATA25 ZSWIM1 ZNF335 TOMM34 TOX2 XKR9 MAFB LPIN3 EMILIN3 PLCG1 L3MBTL1
GTSF1L MYBL2 ADA LYPD1 UBTFL1 PSG7 HNF4A DBNDD2 SYS1-DBNDD2 TOP1 LINC00507 ZHX3 SRSF6 IFT52 SPINT4 PAXBP1-AS1 EPCIP SYNJ1 CFAP298 LINC00421 PCDHGA6 PCDHGA5 PCDHGA7 PCDHGB6 PCDHGB7
PCDHGB1 PCDHGB2 PCDHGA12 PCDHGA11 PCDHGA1 PCDHGA10 PCDHGB3 PCDHGA3 PCDHGA2 PCDHGB4 PCDHGA9 PCDHGB5 PCDHGA8 PCDHGA4 LINC00159 TCP10L MIS18A EPCIP-AS1 PAXBP1 EVA1C SNORA80A URB1-DT CNTN5 CPA6 LINC00189
PTBP2 KRTAP19-8 MIR4802 CHRNA9 SOD1 SCAF4 LOC344967 URB1 MRAP LINC00442 RNU6-52P GRIK1-AS1 LTN1 KRTAP21-1 KRTAP21-3 KRTAP21-2 KRTAP11-1 KRTAP7-1 WFDC8 MAP3K7CL USP16 CCT8 RWDD2B ANKRD30BP2 LINC00113
SPATA31C1 RHOH TIMP4 BACH1 SGK2 CYYR1 BCAS1 KRTAP8-1 TUBA3C PRSS45P ADAMTS1 DAZL OXNAD1 DPH3 ATP5PF GABPA KRTAP20-4 KRTAP6-1 KRTAP20-1 KRTAP22-1 KRTAP6-2 KRTAP22-2 KRTAP6-3 KRTAP20-3 KRTAP20-2
KRTAP15-1 KRTAP13-3 KRTAP13-4 KRTAP13-1 KRTAP13-2 MIR4327 KRTAP23-1 KRTAP27-1 KRTAP26-1 CLDN17 FARP1 HEMK2 ANKRD26P3 KRTAP24-1 CLDN8 KRTAP25-1 LINC00307 LINC00314 LINC00515 MIR155 LINC00161 MIR137 MIR2682 MKRN2OS TSEN2
HUNK MRPL39 TAMM41 MIR885 MKRN2 ADAMTS5 MIR4759 EIF1B SUSD5 RPL32 SNORA7A TMEM40 MIR3714 EPM2AIP1 PLCL2 MIR128-2 DCLK3 LINC01023 JAM2 KRTAP19-7 KRTAP19-5 KRTAP19-1 KRTAP19-6 KRTAP19-3 KRTAP19-2
KRTAP19-4 PDCD6IP BRK1 FANCD2OS LOC401052 EMC3 CIDECP1 FANCD2 BRPF1 CAMK1 OGG1 ARPC4 CPNE9 TADA3 PRRT3 CIDEC CRELD1 PRRT3-AS1 JAGN1 IL17RE N4BP2 OXSM LINC00692 NGLY1 VHL
FSTL1 UBP1 CNTNAP2 MIR563 LINC00158 MIR155HG MIR137HG HDAC11 CCK GHRLOS GHRL LINC00852 GPD1L CAV3 TMPPE FGD5-AS1 MRPS25 FBXL2 RPL14 ZNF620 ZNF621 ZNF619 TOP2B MIR4442 LOC729987
LHFPL4 HIGD1A RPUSD3 IL17RC MTMR14 NR1D2 LINC00691 CHCHD4 MIR4270 EOMES METTL6 SH3BP5-AS1 CAPN7 COL6A4P1 LRRC3B NUP210 ANKRD28 KRABD1 CYP8B1 CENPF EPHA3 VENTXP7 SEC13 ENTPD3 ZNF860
CMTM6 DYNC1LI1 LINC00606 TRANK1 HRH1 SLC6A1-AS1 SNX7 TMEM161B-DT SGO1-AS1 SGO1 RAD18 NR2C2 CRTAP CAND2 APRG1 PP2D1 SS18L2 CCR4 ZBTB47 NKTR ACKR2 SATB1 SLC22A13 SSUH2 OXSR1
ARPC4-TTLL3 TTLL3 CCDC13-AS1 CCDC13 KLHL40 CMC1 THRB-AS1 MIR4792 SNORA6 RPSA SNORA62 FGD5P1 CSRNP1 AZI2 MOBP WDR48 XIRP1 GORASP1 COLQ CCR8 HACL1 EAF1 POMGNT2 ZNF662 STT3B
CNOT10 CMTM8 ACVR2B-AS1 LINC00312 TATDN2 SNRK-AS1 SNRK RBSN FGD5 ACVR2B RAB3C LYZL4 MYD88 EIF1B-AS1 SLC25A38 XCR1 GOLGA4 MIR26A1 RAB5A SEC22C PLCD1 VILL MIR4791 THUMPD3-AS1 SETD5
STAC WNT7A NKIRAS1 RPL15 CCDC174 RBM47 TPRXL LINC00620 TTC21A BTD CXCR6 SH3BP5 GRIP2 NEK10 ABHD5 OSBPL10-AS1 LSM3 ENTPD3-AS1 OXTR ZNF445 TCAIM XPC SLC6A1 ZNF197 ZNF35
ZNF660 RFTN1 ZNF502 ZNF501 KIAA1143 ZKSCAN7 CDCP1 EXOSC7 CLEC3B TRIM71 CCR9 TMEM158 MLH1 TMEM161B LZTFL1 ACAA1 LRRFIP2 DLEC1 EFHB CCR1 LOC339862 THUMPD3 FAM194C UBE2E1 HHATL
NBDY CX3CR1 GASK1A ULBP3 ULBP2 ULBP1 RAET1G RAET1K RAET1E LRP11 KAT2B LOC339622 APP SCN11A SCN10A MIR138-1 MIR564 TMEM42 TGM4 SLC4A7 SVEP1 KIF15 LIMD1-AS1 LIMD1 KCNH8
LARS2-AS1 NUP43 CHD6 LOC100128176 SLC6A20 CCR3 EXOG CCR5 CCR2 CCRL2 PPIL4 SACM1L RBMS3 ALS2CL PRSS50 CRIPTO LOC100132146 RAET1L LRRC2 RAET1E-AS1 PRSS46P AKAP12 TOPAZ1 ZDHHC3 ARPP21
IYD RTP3 KATNA1 SUMO4 ZC3H12D GINM1 PCMT1 LINC00693 PPARG TMIE STXBP5 FER GRIK1-AS2 ZCWPW2 USP17L22 USP17L28 USP17L21 USP17L6P USP17L9P USP17L24 USP17L27 USP17L26 USP17L17 USP17L15 USP17L5
USP17L13 USP17L12 USP17L11 USP17L10 USP17L18 USP17L29 USP17L25 USP17L20 USP17L19 USP17L30 PEMT ATP2B2 LMCD1 SLC6A11 OSTCP1 TAB2 SYN2 VGLL4 SLC22A14 CMTM7 ANKRD20A5P LARS2 RAF1 TWSG1 RALBP1
NDUFV2 TAGAP CLASP2 D21S2088E VIPR1 LTF MYRIP THRB CIDEA RAB12 GPR39 SLC6A6 BHLHE40 CEP76 MIR3156-2 PTPN2 PSMG2 AFG3L2 TUBB6 LRFN5 CHMP1B XYLB ANO10 CXADRP3 CYP4F35P
UST LRRN1 PPP4R1 RSPH3 PTH1R PRSS42P CTNNB1 MIR4790 MIR4526 CNTN4-AS2 EDEM1 BHLHE40-AS1 POTEC SEH1L SAMD5 APCDD1 LOC100192426 TIAM1 PRELID3A SPIRE1 ATG10 MPPE1 LRRC30 TRNT1 NRADDP
CCDC12 GJA1 ANKRD12 MYL3 MIR5190 LDLRAD4-AS1 SERINC1 PJA2 UBE2E2 LINC00317 ARL8B MTCL1 FYCO1 CEP192 LINC00668 CRBN ARHGAP28 GNAL ZNF519 NBEAL2 MC5R MC2R LINC00308 LINC02901 SMCHD1
KIF9 PLEKHG1 HSF2 POTED MYL12B GRIK1 LINC00526 ADCY8 EGOT STS LATS1 LOC727896 LPIN2 MIR3976 TMEM200C DNAH7 DLGAP1-AS1 GLB1 CAMP MIR4443 MIR4317 CDC25A SPINK8 NME6 TREX1
ZNF589 CCDC51 TMA7 PLXNB1 ATRIP AKAIN1 LINC00667 SCN5A DLGAP1-AS3 MIMS1 CSPG5 MYL12A PTPN23 IL5RA MIR3136 KLHL18 MIR4272 SETD2 ITGA9 LINC00320 UBA3 NOX3 KIF9-AS1 MIR3156-3 CLDN20
TFB1M ARL6IP5 MYOM1 PPP1R14C ZBTB14 TGIF1 ANKRD30B BRD7P3 PLN SHQ1 DLGAP1-AS5 RNMT ELP6 MIR191 WDR6 IMPDH2 DALRD3 MIR425 NDUFAF3 P4HTM NAV2 MIR4793 UCN2 SHISA5 IP6K2
LOC100287632 SRGAP3 PROK2 GPR27 TMF1 APEH MST1 VGLL2 NUS1 LINC01310 EMILIN2 LMOD3 SNTN GADL1 GPR12 CDHR4 RNF123 GMPPB AMIGO3 INKA1 MIR5193 UBA7 MST1R SLC25A20 MON1A
CAMKV PRKAR2A RFX6 RPL29 PCBP4 ABHD14A ACY1 GPR62 ABHD14B PARP3 RRP9 MIR711 COL7A1 UQCRC1 RBM15B MANF MIR1226 ABHD14A-ACY1 IQCF5 IQCF1 IQCF2 FBXW12 GXYLT2 RARB N4BP2L1
KBTBD8 PSMD6 PSMD6-AS2 TMEM89 SLC26A6 CELSR3 HS3ST5 CNKSR3 LINC00696 HSPH1 BSN-DT BSN PRICKLE2-AS3 PRICKLE2-AS2 LINC00994 PRICKLE2-AS1 ZAR1L ASF1A EPB41L3 POC1A SHISA2 LINC00870 RSPH4A QARS CIMIP7
FBLN2 TSPYL4 TRAIP RAB31 RFPL4B TIAM2 ARIH2OS IP6K1 ARIH2 FAM229B CCN6 TUBE1 DCAF1 POLR1D IQCF6 IQCF4P IQCF3 GRM2 DHX30 GPRC6A KPNA5 ZUP1 FAM162B RBM5 RBM5-AS1
NAA80 IFRD2 HYAL3 GNAI2 AMD1 SEMA3B LSMEM2 GTF3C6 SLC60A2 RPF2 SETMAR COL10A1 NT5DC1 GPR6 RNU6-78P RNF6 PFKFB4 UTRN DUSP7 LAMA1 GTF3A MTIF3 TPTE2P6 RASL11A MIR548B
MCM9 SNORA27 SNORD102 RPL21 MIRLET7G PPM1M TWF2 ALAS1 TLR9 TRAF3IP2-AS1 TRAF3IP2 CCNA1 SERTM1 PIEZO2 C3orf49 THOC7 PRICKLE2 IFNA7 IFNA10 DDO SLC22A16 LAMA4 CALHM6 CALHM5 STARD13-AS
MEDAG MIR2681
